Organism: Homo sapiens
Source: Harmonizome dataset TISSUES Text-mining Tissue Protein Expression Evidence Scores
Set type: tissue
Association: protein-tissue associations from automated text-mining of biomedical literature
Measurement: association by text-mining

Genes (648):
CASP3, TP53, BAX, CXCL8, AKT1, ANXA5, CASP9, H2AX, IL1B, EGFR, NFKBIA, BIRC5, PTGS2, PARP1, TNF, MMP2, JUN, CDH1, ATM, CASP8, CDKN1A, ICAM1, MMP9, CCND1, BCL2L1,
TNFSF10, ATP2C1, CCNB1, TGFB1, IRF3, MAPK8, CHEK1, ALDH1L1, HIF1A, RIGI, XIAP, CDK2, NR3C1, STAT3, PRKDC, PTGES, SFTPC, CAT, SRC, MTOR, DUS2, RBM5, PCSK9, DEFB4A, CDC25C,
RELA, MDM2, ATXN3L, PRDX1, CDK4, FN1, PLAU, MET, BCL2, PROS2P, ERCC1, STAT1, VEGFA, SOD2, HDAC9, ADH5, HRAS, HDGFL3, BECN1, MX1, DDIT3, HMOX1, MUC5B, HSP90AA1, CCL2,
KAT5, DDX19A, IL6, TERT, USP47, PTEN, SIPA1L2, NRAS, DNTT, HOXD3, IFNA1, MAPK3, HIPK4, SKA2, TXN, HNRNPA2B1, KRAS, PLK1, SMAD2, EIF2AK3, ATG5, HSPA4, MAPK14, MAP4, DECR1,
CDK6, AIFM1, CSF2, BIRC7, NFE2L2, FASLG, ELANE, ANXA1, OGG1, CRYZ, INTS7, IFNL1, PLA2G4A, CDKN2A, CDK1, F2RL1, PRDX5, IGF1R, SRSF1, TNFRSF1A, MIR98, KRT8, HPGD, CXCL5, CCNL2,
ABCG2, HSF1, PCNA, LAYN, JOSD1, SMAD3, PPARG, CDC25A, TM4SF20, PALM3, HDAC1, STAT2, TOP1, TRIB2, TXNRD1, CXCL10, RAD51, HBE1, RAC1, TLCD3A, MYO19, DESI2, ISG20, BIRC3, DNMT3B,
TIMP2, JAK2, CCL5, RAC3, SCNN1A, CCND3, TUBA1A, IL1A, MINDY3, KEAP1, PROM1, CYP1A1, ABCC3, TNFRSF10A, ERCC4, TYMS, MVP, DIABLO, LRRC24, H4C15, H4C3, H4C11, H4C12, H4C4, H4C9,
H4C8, H4C5, H4C1, H4C6, H4C2, H4C14, ATR, H4C13, H4C16, VCAM1, TNFRSF10B, DNMT1, TBC1D8, GSR, TLR3, SFTPD, SLPI, CYP1B1, TLR4, MAP2, ABCB1, PCBP1, NDRG1, MAPK9, CADM1,
USP30, RHAG, CASP7, XPA, H3-7, NR1I2, CD44, POLD4, H3-3A, H3-3B, MAGOH, RBM8A, MAPT, ACO2, SEBOX, MAP2K1, EIF5A2, MMP7, XRCC6, ALDH1A1, MAGOHB, CDH2, RPS6KB1, GPX1, NOS2,
EIF4EBP1, ALDH1L2, PTGS1, MAP1LC3B, ABCA3, DDIAS, PHLPP2, SQSTM1, SOCS3, MMP1, FTH1, CCR3, P2RY6, APAF1, MCRIP2, MIRLET7C, PTGR2, ARIH1, CD46, CSRNP1, ANXA2, MIR21, CERS5, FUT8, FTL,
AKR1C1, CAV1, EPAS1, SMG1, ABCC1, VPS26B, PRMT1, PEBP4, PARP3, IRF1, FOS, IREB2, BRD4, MAVS, EIF5A, CT47A9, GPX5, TOMM5, CCL13, ERN1, PARG, ELMOD2, GPX4, HDAC2, IFIT2,
FLT1, IL22RA2, CACNA2D2, CCNE1, ACO1, XBP1, HDAC6, ISG15, ALDH3A1, NFE2L3, ITGA3, IFNB1, AKR1C2, PTRH2, ALB, AURKB, GADD45A, MMP10, MIR192, GAPDH, TJP1, HNF4A, CHD6, SKP2, BCL2L11,
BBC3, NQO1, PRMT5, VTCN1, RASSF8, ZEB1, TSPO, CAPN12, HPSE, BIRC2, CD63, MYD88, BUD23, ERBB2, CYP4F2, ADAM17, GSS, RB1, DAB2, FPGS, ITGAV, VPS26A, CDKN1B, HSP90B1, ENO1,
MRM2, GSTA1, AQP5, UBA7, CREB1, BMP2, PPM1D, SESN2, ATP11C, DRAM1, EP300, ERBB3, CAMP, CARD17P, FAM3C, CIMIP1, FTSJ3, SPP2, AHR, TBC1D10A, GSTA3, PLA2G10, PSEN2, KCTD10, GSTA4,
CFTR, AKR1B10, GSTA2, RASSF1, CBR1, CCL26, FBXO45, VEGFC, ARIH2, SULF1, AREG, DHFR, MEOX2, CDC25B, IL24, PPP1R13L, SFTPA2, TM4SF1, SIRT1, ZBP1, AXIN1, IFIT1, ARHGAP10, GLYCTK, FADD,
ZNF160, ATF6, FCN2, MPHOSPH9, ITGB4, DDX19B, CBR3, PDCD4, ENDOG, TSPYL5, ACER2, ESF1, TFRC, CCNE2, ING4, DNAH8, TIMM8B, STK11, HMGB1, UQCRFS1, IRF7, TF, PRDX6, USP3, TLR2,
TK1, PXN, GADD45B, MIR190A, TM4SF4, PTAFR, ANXA4, MAP2K6, GLB1, CASP2, NUCLEOLIN, PDE4A, TWIST1, PLK3, MRPS7, SMAD4, RPL39L, CLDN11, TUBD1, RAD9A, MND1, CYP2F1, PTPA, XRCC5, FGF2,
MUC1, TLR5, IFNL2, XPC, ADGRG1, DDX21, CNTROB, TIMP1, DNMT3A, USF2, NPRL2, NFKBIB, PLCB4, TSPYL4, RPTOR, RHOB, RPL39, ABCC2, PIK3CA, DUSP1, B4GALT6, MYH14, UNG, SLC25A23, IFIT5,
LCN2, SKA1, GPR65, CXCL1, PLD2, DNAI2, LAMP1, ITGA2, HSPA8, MAP3K14, CCR7, RCVRN, F2, CTSD, KDR, IKBKB, RECK, ERCC5, SSTR2, KNG1, CENPW, NIPSNAP1, MIR17, PPP1CA, AKT2,
RCHY1, ZNF224, STK3, CDK20, BMI1, CERK, CXCL6, TNFSF12, WIF1, UTP20, ID3, CIP2A, WASF2, TLE5, WDR45, ANLN, FCN1, BAD, CDK7, GPR32, KMT5B, CSPP1, PI3, CYSLTR2, APOL2,
SP1, IGF1, PLAAT4, SLC39A8, VDAC2, PLA2G2A, IQCB1, PPIG, EGR1, BRCA1, GSK3B, CREBBP, IL4, GOLGA2, FOXM1, PDCD5, USP33, IL4I1, HK2, CCL11, SIGIRR, SLC17A9, SNAI1, CTR9, ABCC13,
LIMD1, ACE2, CASP6, AKR1A1, FBXO43, COL4A2, RAD51D, COL18A1, VRK2, SMAD5-AS1, EPHA2, C3, SLC28A1, CCNY, GCLC, CUL1, MYC, RBMS1, TRO, FGG, MMP12, NMI, EIF4E, TOB1, STK26,
SCGB1A1, ENOX2, TCL1B, CTSL, RPS7, CABYR, PIAS3, IL17RC, PGF, MAPKAPK2, PPIF, OCLN, BHLHE40, SFTPB, LETM1, CALR, H2AC14, H2AC7, XAF1, H2AC12, NEDD9, FHIT, H2AJ, CXADR, ROMO1,
ALKBH3, MACROH2A2, EFEMP1, HTR1E, VPS72, GZMA, OPN3, H2AC17, SLC34A2, H2AB2, H2AB1, KRT18, CCL3, H2AZ2, IL22RA1, H2AC11, BHLHE23, E2F5, SPHK1, BCAS2, GDF15, NAPSA, PLA2G2D, ITGB3, PAK1,
CCL17, H2AC4, H2AC8, IFI35, DHX15, MCL1, FDXR, CFLAR, JAK1, RNF17, E2F4, MMP3, SERPINE1, SCNN1G, IFITM3, DCLK3, APLF, PPIA, TOP3A, RAB11FIP1, ARHGAP17, MIR145, ANO7L1, CFL1, MIR203A,
NKRF, NTPCR, SMAD7, STAT6, RNF6, EREG, TRPA1, COX7A1, SASH1, MACROH2A1, GSTP1, RNASEL, HMGA2, RPS15A, ASGR2, IL31, ADAMTS12, BAG3, MSLN, FECH, CCL21, VDR, PPP1R13B

Set: non-small cell lung adenocarcinoma cell line
